Kinase: DAPK1 (death associated protein kinase 1)
Species: Homo sapiens
Database: KEA3, PhosphoSitePlus 2021 library
Content: substrates from PhosphoSitePlus

Substrates (14):
BECN1 CAMKK2 DAPK1 GRIN2B HSF1 MCM3 MYL12B MYL9 PELI1 PIN1 RIGI RPL13A TP53 TPM1
